Cd4 T Cell Memory (id:90)
Homo sapiens, Enrichr library HuBMAP ASCT plus B augmented w RNAseq Coexpression

Set type: marker genes of a cell type
Resource: https://hubmapconsortium.github.io/ccf-asct-reporter/

Genes (116):
ADGRE5 ANXA2 ARPC1B B2M BATF BCL2A1 BIRC3 CCR7 CD2 CD3D CD3E CD7 CIB1 CRIP1 CXCR3 EMP3 FCMR GZMB HLA-A HLA-B HLA-C HLA-E ICAM3 ICOS IFI35
IFI6 IFNG IKBKE IL15RA IL2 IL23A IL2RG IL32 IL4R IRF1 ISG15 ISG20 ITGB7 KLHDC7B LGALS3 LTA LTB MAL MYD88 NECAP2 NFKB1 NFKB2 NME1 NMI OASL
ODC1 P2RY10 PARP12 PCED1B PDCD1 PDZD8 PLP2 PSAT1 PSMB10 PSMB8 PSMB9 PSME1 PSME2 PYCR1 RAC2 RELB RHOG RTP4 S100A4 SH2D2A SIRPG SIT1 SLAMF1 SOCS1 STAT1
STX11 TAP1 TNF TNFAIP3 TNFRSF18 TNFRSF4 TNIP2 TRAC TRADD TRAT1 TRAV12-2 TRAV12-3 TRAV13-1 TRAV13-2 TRAV17 TRAV19 TRAV2 TRAV21 TRAV26-1 TRAV29DV5 TRAV4 TRAV8-2 TRAV8-4 TRAV8-6 TRAV9-2
TRBC1 TRBV18 TRBV19 TRBV2 TRBV20-1 TRBV3-1 TRBV5-1 TRBV6-1 TRBV6-5 TRBV7-2 TRBV7-3 TRBV7-9 TRBV9 TRIM21 UBASH3A ZC3H12A
